Organism: Homo sapiens
Source: miEAA, miRPathDB Reactome mature

microRNAs (9):
- hsa-miR-148a-3p
- hsa-miR-148b-3p
- hsa-miR-152-3p
- hsa-miR-4524a-3p
- hsa-miR-4697-3p
- hsa-miR-4720-3p
- hsa-miR-4804-3p
- hsa-miR-6750-5p
- hsa-miR-6822-5p

microRNA set: Endosomal/Vacuolar pathway
